# TNF-alpha/NF-kappa B signaling complex 6 (human)

Organism: Homo sapiens
Source: Enrichr library CORUM
Set type: subunits of a protein complex or assembly
Resource: http://mips.helmholtz-muenchen.de/genre/proj/corum/

Genes (14):
IKBKG, CDC37, RPL4P5, IKBKB, RPS13P2, RPL30, HSP90AB1, RPL6P10, MAP3K14, FBL, RPL8, RPS11P5, CHUK, HSP90AA1
